Disease: mirror movements 2
Species: Homo sapiens
Database: GenCC gene-disease validity submissions
Identifier: MONDO:0013790

Genes (1):
- RAD51 (RAD51 recombinase): moderate (autosomal dominant, Ambry Genetics); strong (autosomal dominant, Labcorp Genetics (formerly Invitae)) PMID:279760 PMID:22305526; limited (autosomal dominant, G2P) PMID:21242494
